# Cold Hypersensitivity

Organism: Rattus norvegicus
Source: Rat Genome Database disease ontology annotations
Evidence codes: IMP mutant phenotype

Genes annotated directly (1):
- Trpa1 (transient receptor potential cation channel, subfamily A, member 1): IMP PMID:21068322

Identifier: DOID:9000194
Parent terms: is a Cryopyrin-Associated Periodic Syndromes
